# positive regulation of DNA metabolic process

Organism: Saccharomyces cerevisiae S288C
Source: Gene Ontology annotations
Aspect: biological process
Evidence codes: IDA direct assay; IPI physical interaction

Any process that activates or increases the frequency, rate or extent of the chemical reactions and pathways involving DNA.

Genes annotated directly (2):
- POL30 (proliferating cell nuclear antigen): involved in, IDA (has input APN2) PMID:12192046; IDA PMID:30778235
- VTS1 (Vts1p): involved in, IDA PMID:20007605; IPI with DNA2 PMID:20007605

Further genes annotated to more specific terms (36):
RIM1 CDC7 FKH2 STN1 MEC1 NTG1 RFM1 RAD55 HSP82 SUM1 MHR1 PSY3 BDF1 TEN1 PPH3 CSM2 FKH1 PSY2 CLB6 SBA1 CLB5 FOB1 SWI6 ESC2 SHU1
HMO1 DBF4 CDC28 DDI1 CDC13 UFD2 SHU2 RAD57 HOP1 RAD3 ZIP1

Identifier: GO:0051054
Synonyms: positive regulation of DNA metabolism; up regulation of DNA metabolic process; up-regulation of DNA metabolic process; upregulation of DNA metabolic process
Parent terms: is a positive regulation of macromolecule metabolic process; is a regulation of DNA metabolic process
Regulates: positively regulates DNA metabolic process
Child terms with annotated genes: positive regulation of deoxyribonuclease activity (1); positive regulation of telomere maintenance (2); positive regulation of DNA repair (15); positive regulation of DNA replication (14); positive regulation of DNA recombination (13); positive regulation of strand invasion (1); positive regulation of mitochondrial DNA metabolic process (3); positive regulation of meiotic DNA double-strand break formation (1); positive regulation of DNA biosynthetic process (2)
